Transcription factor: GTF2B (general transcription factor IIB)
Species: Homo sapiens
Database: ChEA3 tissue library, breast
Content: genes co-expressed with the factor in samples of this tissue

Co-expressed genes (300):
YWHABP2, RP11-629B11.4, MT1G, NDUFB4P10, AC078974.2, GPM6B, RPL21P132, NCBP2AS2, MT1H, RALGAPB, RP11-62J1.3, KLRC4, CITED2, KLRC4-KLRK1, RP11-98H4.4, RP11-1H8.1, ATG12P2, RPL34P31, GPR132, RP11-278C7.2, CTC-512J14.5, AC097713.5, RP11-700P18.1, RP11-62E14.2, ADGRG5,
MED26, RPS26P43, RPL23AP68, SUMO4, MTATP6P24, RP13-488H8.1, RPL30P7, MTND6P13, CTB-47B8.1, CTD-2583A14.9, RP11-252I14.2, MTND1P5, ZNF671, NEFHP1, MYO16, RP11-536L3.4, RP1-261D10.1, VPS37A, TNFAIP3, RP11-549L6.2, ZFAND5, PTGER4, DORIP1, RP11-223J6.1, RP4-581F12.1,
SNRPGP5, CTB-158E9.2, ARL6IP1P1, PITPNC1, CTC-326K19.6, RP11-109N23.5, RP11-390K5.1, TRIM48, RP11-269G24.8, HMGB1P14, CD300LD, NLRP6, AC008850.3, ZBTB32, SNTG2, RP11-475I24.1, AC007256.5, RP11-4K3__A.3, RP11-18B3.2, CTD-2525I3.8, TRAV13-1, CDK19, B3GALNT2, RP1-164L12.1, SIK3,
ETF1P2, HSPA8P3, RAB11FIP2, KMT5AP1, H2AZP6, ZNF197, PCBP2P1, KLRK1, RP11-134F2.7, PBX4, RP11-1110J8.1, CCT5P1, DUXB, PSMA2P2, MTND2P39, RP11-739N20.3, CDC34, NEK1, RP11-567B20.2, CASS4, RP11-572M11.2, PRKCH, AC241585.1, RAB44, KRT18P67,
RPL23AP1, RPL30P13, MORF4L2, DPRXP1, RP11-1174L13.2, TPM3P7, FANCB, RPL29P12, DDX47, RPL12P48, RP4-595K12.1, RP11-492I2.1, RP4-539M6.19, ZNF630, KLRC3, MGAT4C, RP11-334A14.2, AC005262.4, ZNF299P, HMGB3P5, KCNA3, PPP4R3A, RP11-213G2.1, HNRNPA1P38, AC105402.2,
AC017035.2, SYTL3, RPL21P23, KBTBD12, BMERB1, RP11-166O4.4, KDM5A, RP11-307E17.11, LPAL2, RPS20P10, MYLIP, AC125238.2, BNIP3P16, OR11M1P, AUH, RPS19P3, MORF4L1P1, CDK10, RP11-417N10.5, EIF2AK3, THEMIS, AC073052.1, DPPA5P4, SRP54-AS1, RP11-730G20.2,
ZNF408, ATF4P1, ATF4P2, LEKR1, AC096649.1, CRY2, EIF4BP6, RP11-466F5.6, AC245100.1, XCL1, CFAP210, SDCBPP1, TAGAP, RP11-16E23.4, ZDHHC2, P2RY10, DYNLT4, SLC7A6OS, RP4-575N6.2, STK17A, TRBV27, MEF2A, CTD-2083E4.5, SDCBP, SACK1F,
CDKN2AIP, PDHX, RP11-57K17.1, NMBR, RP11-475E11.2, NONOP2, RP11-244K5.7, AXDND1, SNX18P3, RAC1P2, PACRGL, RP11-10L12.1, RGS13, AC005307.3, MPRIPP1, PHKG1P1, RPS20P1, SUSD6, PTGES3P1, NOTO, ATF4P4, FBXW4, RGPD8, RP11-7F17.1, CNTF,
ATP5F1AP7, TMEM217, VAMP3, NPM1P26, ARG2, RP11-517P14.7, SIK1, RP11-201O14.1, RP11-864G5.1, CD96, PRPS1P2, C1DP5, MSANTD4, GRM7, SNRPCP19, HMGB1P26, CTD-2132N18.3, HSD17B1P1, FBRS, SDCBPP2, AC013410.1, LPAR2, RP11-104G3.2, CTB-50E14.5, RPLP1P6,
TUBB8P2, SNRNP25, GPR171, RP11-665C16.1, TPMTP1, DPPA2P4, PPP1R2, RP11-17P16.2, DOK2, ZNF639, PCBP2P3, DISP1, ALX3, RP11-56B16.1, SAT1, AP005901.1, AP000866.1, RP3-415N12.1, MDFIC, RP11-120J4.1, NEU1, FGF9, FRMD4B, RP11-727A23.1, RASGEF1B,
RPL5P27, EXOSC9, EBP, ZNF563, RPL21P71, PIK3C3, GMIP, RPS4XP19, STX5, FOXN2, CHMP4BP1, ZNF616, AGTPBP1, RP11-278C7.1, YY1AP1, TRAV4, CTA-246H3.11, MTUS2, KLHL15, EFCAB14, FCER2, RPL21P1, AC007318.5, RP11-389O22.4, RP3-453I5.2,
RPS7P12, RP11-159F24.2, ZIK1, DDX25, RP11-422P24.9, PHF5AP1, SMG1P4, MRPS26, HLA-G, HCG4P11, ZUP1, IL2, TPT1P4, RP11-372E1.1, AURKC, PRPF39, CHORDC2P, TRAF1, JMY, PANK3, SPSB2, RP11-676M6.1, EMBP1, CNGA1, HSP90AA6P
